Compounds and their targets, Probes & Drugs
Organism: Homo sapiens

WAY-606724: ALDH1A1 (biochemical pActivity 5.2); MEX-5 (biochemical pActivity 4.38)
PD230602: ALDH1A1 (biochemical pActivity 5.25)
PD020577: ALDH1A1 (biochemical pActivity 5.3)
A37: ALDH1A1 (biochemical pActivity 5.34; cellular pActivity 5.52)
PD233440: ALDH1A1 (biochemical pActivity 5.35); NPSR1 (biochemical pActivity 5.5); RORC (biochemical pActivity 4.85)
(2-Aminoethyl)phosphonic acid: ALDH1A1 (biochemical pActivity 5.4)
PD230037: ALDH1A1 (biochemical pActivity 5.4)
PD226084: ALDH1A1 (biochemical pActivity 5.4); IMPA1 (biochemical pActivity 4.5); KDM4E (biochemical pActivity 5.4)
O-2093: ALDH1A1 (biochemical pActivity 5.45); BLM (biochemical pActivity 4.5)
PD226573: ALDH1A1 (biochemical pActivity 5.45); KDM4E (biochemical pActivity 4.6); HPGD (biochemical pActivity 5.35)
PD227404: ALDH1A1 (biochemical pActivity 5.45); LMNA (biochemical pActivity 7.1)
PD095894: ALDH1A1 (biochemical pActivity 5.45); MAPT (biochemical pActivity 4.75); HTT (biochemical pActivity 5.0)
WAY-384458: ALDH1A1 (biochemical pActivity 5.5); AMPC (biochemical pActivity 6.15)
MSOPPE: ALDH1A1 (biochemical pActivity 5.5); FFP (biochemical pActivity 4.3); GRM7 (antagonist)
ML115: ALDH1A1 (biochemical pActivity 5.5); HPGD (biochemical pActivity 4.5); STAT3 (biochemical pActivity 8.66)
WAY-388589: ALDH1A1 (biochemical pActivity 5.5); LMNA (biochemical pActivity 4.9)
PD233384: ALDH1A1 (biochemical pActivity 5.5); SMN1 (biochemical pActivity 4.95)
N-Methyl-3-formylindole: ALDH1A1 (biochemical pActivity 5.55); IMPDH2 (biochemical pActivity 5.17)
PD168643: ALDH1A1 (biochemical pActivity 5.55); MGLL (biochemical pActivity 5.72); FBP1 (covalent)
NITROSOBENZENE: ALDH1A1 (biochemical pActivity 5.6)
WAY-334282: ALDH1A1 (biochemical pActivity 5.6)
WAY-345280: ALDH1A1 (biochemical pActivity 5.6); ALOX12 (biochemical pActivity 5.25); AMPC (biochemical pActivity 5.3)
PD227259: ALDH1A1 (biochemical pActivity 5.65)
PD228850: ALDH1A1 (biochemical pActivity 5.65)
PD227454: ALDH1A1 (biochemical pActivity 5.65); L3MBTL1 (biochemical pActivity 7.0)
WAY-276230: ALDH1A1 (biochemical pActivity 5.68)
PD230784: ALDH1A1 (biochemical pActivity 5.7)
PD080993: ALDH1A1 (biochemical pActivity 5.72); HPGD (biochemical pActivity 7.17)
PD139846: ALDH1A1 (biochemical pActivity 5.75); RBBP9 (covalent)
PD232449: ALDH1A1 (biochemical pActivity 5.75); TAAR1 (cellular pActivity 5.93)
PD230412: ALDH1A1 (biochemical pActivity 5.8)
WAY-300568: ALDH1A1 (biochemical pActivity 5.85)
WAY-300758: ALDH1A1 (biochemical pActivity 5.85)
cephalexin: ALDH1A1 (biochemical pActivity 5.85); FBA (biochemical pActivity 4.95)
PD232068: ALDH1A1 (biochemical pActivity 5.95); SKA (biochemical pActivity 5.86)
MSPG: ALDH1A1 (biochemical pActivity 6.0); FFP (biochemical pActivity 4.3)
WAY-308820: ALDH1A1 (biochemical pActivity 6.0); TSHR (biochemical pActivity 4.5)
CM057: ALDH1A1 (biochemical pActivity 6.04)
PD227367: ALDH1A1 (biochemical pActivity 6.05)
PD229643: ALDH1A1 (biochemical pActivity 6.05)
